Organism: Homo sapiens
Source: Harmonizome dataset DISEASES Text-mining Gene-Disease Association Evidence Scores
Set type: disease
Association: gene-disease associations from automated text-mining of biomedical literature
Measurement: association by text-mining

Genes (485):
PDLIM7, CD79A, BRD7, OSCP1, TP53, CFAP45, CDH1, B4GALT5, HLA-A, TMEM8B, GOLIM4, CDKN2A, CCND1, RASSF1, COLQ, EGFR, MMP9, AKT1, ZMYND10, CASP3, CD6, CETN1, BMI1, GLYR1, JUN,
BPIFA1, BAX, BCL2, NOLC1, HLA-C, STAT3, PPP1R11, DMBT1, BIRC5, SMUG1, CLCN3, TMED7, SMDT1, ZNF544, ZBTB6, ZSCAN22, MMP2, ANAPC16, SFN, ELANE, RBMS3, TKTL2, EZR, MDM2, NUP153,
RPL31, VEGFA, TIAM1, PCNA, RARRES1, CCNB1, PTGS2, PIGR, CDK4, COX7B2, NICN1, PPP1R10P1, CYP2E1, MANEA, HCG4P11, HLA-F, FOLR1, VWA5A, MYC, XRCC1, IKBIP, ZFAND5, CHEK1, COL18A1, ADAMTS9,
AP5M1, BRD2, ANKRD11, OR2H1, E2F6, UBAP1, MTA1, CD44, TERT, PNMA6A, CYP4F12, CHFR, BRD3, EZH2, ERCC1, PFDN1, RSRC1, COPS5, SH2D1A, CADM1, PIK3CA, DLC1, ETS1, CXCL8, HNRNPK,
RPS27, ID1, TKTL1, BCL2L12, NPY1R, SATB1, ASB1, RAB36, RECK, DLEC1, LUC7L3, N4BP2, IL10, PLAAT3, CDC37L1, CDK2, RASSF4, MTOR, PLEKHG6, CENPH, FASLG, CDKN1A, ANXA5, HACD2, FOLR2,
SOX2, ZNF608, CD4, HIF1A, MMP19, PARP1, CYP2F1, ANKRD12, CSE1L, IGKV3-20, CXCR4, COX5A, CASP9, ABCG2, SKIL, TSPO, CR2, SLC5A7, NFKBIA, TRADD, BCAT1, STMN1, LTF, HRAS, PEBP1,
CCNA1, PFN2, MMP1, KRT13, ATM, RPS27L, EGR1, FHIT, H2AX, HSP90B1, USP7, AVIL, NGRN, VIL1, CETN2, ABCC11, TEN1, TMBIM4, GSTM1, CDK6, TP53BP1, ITGA9, TOB2, PRKDC, MAPK8,
MIPOL1, ZNF79, HNRNPH3, ANXA1, AP3D1, BTG1, DAP, CDK1, DICER1, RPL27, EIF4EBP1, E2F3, BCL2L1, CCNH, CD40, GTF3C1, GPR160, ICAM1, SRSF1, TNFAIP2, JAK3, CDH2, BCL3, PTEN, ERP29,
GSTP1, RALY, RPL21, VEGFC, MIR184, NANOG, RAD51B, TNF, AIM2, KRT19, CRIP2, ZMYND11, DNMT3B, CLMN, FOXN4, MMP3, WEE1, HPD, EIF4E, LARS2, PRR13, TMBIM6, ZRANB2, PCDH10, FLOT2,
DAPK1, CTSD, HLA-B, BIRC2, TEX101, SLC25A21, LSM2, RPS28, B2M, RPL22, TUSC2, CCNO, ERVW-1, LTBR, HSPA4, INCA1, RIGI, SORCS3, S100A2, FSCN3, ABCB1, LGALS9, MMP8, FSCN1, CMC2,
IL1A, CREB5, AIFM1, PLAAT1, CASP8, HLA-E, IL16, ABCC5, TRAF1, ECH1, SKP2, IL2RA, PDIA5, IL18, FSCN2, ZNF674, UBP1, ERBB2, IL2, RFK, DROSHA, NDUFA5, TRIP6, MAPK9, LRIG1,
PRR4, TPST1, COX7B, SPP1, DHRS3, HLA-DPA1, MINK1, MIF, SRPK2, CACNA2D3, MAPK11, SP1, CYB5R2, CDK7, GSTT4, GSTT1, MIR17, DNMT1, NOTCH1, FAIM, TMEM53, C8orf33, UBE2C, MAN2C1, WIF1,
PCBP1, FNDC3A, MIR146A, KIF22, CRIP1, GTF2H1, CDH19, NUDC, XRCC6, CCNG1, PTTG1, ABCC2, CENPF, EIF2AK3, DNTT, CXXC4, KRT18, PINX1, RASSF6, PSMC4, DBF4, NBPF10, RFXANK, ABCC3, ALPG,
ALPP, HSP90AB1, CCND2, BCL2A1, ALPL, SRC, STAT1, UPRT, TBL1XR1, TRAF3, RAD23B, RELB, ANXA3, IGHV3-30, CD83, HPSE, SPARC, TKT, IRF8, SIAH1, NCAM1, MAPRE1, MIRLET7C, PHB1, GSTA3,
PDPK1, GSTA2, SLC10A1, CASP4, GSTA4, SLC35B4, PDCD4, PPP1R10, GSTA1, GNG8, ADAMTS18, CSTA, TNFSF10, IGHG2, ABO, GLYATL1, CANX, RPL32, HELZ, ITIH4, DUT, EIF4G1, WNT5A, CMTM6, KLF4,
MYB, NLK, CCR7, NBL1, IRF2, HLA-DMB, RABAC1, DIABLO, FGD4, PTPRC, MMP11, CD80, NPRL2, SLPI, FLT4, AMFR, ZNF266, MMP14, CHMP2A, TLR3, VRK2, LRIG3, LTO1, LRRC4, LIPI,
CTNNB1, BIRC3, CXCL12, LDLRAP1, RAD23A, SP3, RFC2, STUB1, RCN1, PIGF, SLCO1B3, ZNF423, LIFR, EFEMP1, KLRK1, FTSJ1, UGT8, DUSP6, DAAM2, CD86, IVL, GALNT1, PLXND1, MET, HOXA2,
PSMB9, TOP1, LAMC2, TRPM7, ME1, RAD54L, CXCL5, PDGFA, ASXL1, CD34, CA9, STK24, RRAD, SNRNP70, TRH, NFE2, HLA-DPB1, MIR203A, CXCR6, GNAT1, XRCC3, CLEC4C, HACL2, INPP4B, FGR,
NR0B2, SIVA1, RACK1, LINC00207, TGFB1, PROM1, CD24, UBE2A, FOS, ZNF365, CACNA2D2, ADAMTS2, ULBP2, PCCA, EML1, DLL4, THAP3, CACYBP, LRIG2, STAT2, CDC42, PGC, LATS2, IFIT2, MAPRE2,
SYK, RUNX3, CDK2AP1, XIAP, FABP3, CDK9, IL6, MST1R, WNT2B, NDUFS4

Set: nasopharynx carcinoma
A pharynx cancer that is located_in the nasopharynx, the uppermost region of the pharynx or throat, where the nasal passages and auditory tubes join the remainder of the upper respiratory tract. (Human Disease Ontology, DOID_9261)
